POLA1 (Homo sapiens): relations recorded in MSigDB transcription factor motif sets

POLA1 has its expression controlled by ATP12A; E2F1 [PMID 7623816, 8114698, 15014447]; E2F4; ELK1; HAND1; HIF1A; MYC; NKX2-1; NR1H3; NRF1; PCBP1; RB1; RXRB; SP1; STAT5A; TFDP1 [PMID 7623816, 8114698, 8114719, 12748276, 15014447]; TFDP2 [PMID 7623816, 8114698, 8114719, 12748276, 15014447].